Organism: Homo sapiens
Source: ChEA3, ENCODE ChIP-seq library
Content: genes bound by the factor in one ENCODE ChIP-seq experiment

Putative targets (2606):
MLLT11, HMGB2, MRPS33, METTL5, PLA2G15, DCAF7, MCMBP, NDUFB11, RNF182, FBXO32, RNF145, TRMT61B, SEPTIN10, ARL15, UBE4A, FRAS1, NDUFA11, TUT1, MTF2, PI3, IQCF3, VMP1, CCL13, PEAK1, P2RY1,
HSPA9, ASNSD1, ANP32B, SGPP1, INPP5B, CLU, MTHFD1L, ANGPTL5, AGGF1, MED28, ZNF383, EFCAB7, ABHD13, HMMR, IGFBP4, CDCA2, BSN-DT, XPNPEP3, DNAJB4, NSUN6, PPP1R15A, MEIS1, POLG, RPL3, TIMP1,
SUMO1P1, PLCB4, GARIN5B, SLC16A5, NDUFS4, P4HB, ZNF573, ZNF624, CLMP, YME1L1, FUT1, TMEM231, ZNF114, H4C3, MPP1, DDX47, H2BC4, MAL2, CPB2, IL3RA, TMEM39A, FBXO38, SNORD47, PRMT9, CEP126,
HELLS, NUP98, HPD, SORL1, SH3RF1, CNOT1, GPR108, HSP90AB4P, SYCP2L, BCAS2, MED18, ROCK1P1, HAL, TM4SF4, ADPGK, HBP1, AKR1C4, NNMT, S100A10, WDFY3-AS2, BYSL, RUVBL2, MXI1, SARNP, S100A9,
ANKRD40, TM4SF19-DYNLT2B, TUBB2A, MIR548C, HOXB13, PJA2, SKIL, HMBS, H3-4, H2AC6, U2SURP, BCAP29, SNHG10, NOTCH1, NCOA5, ACOX3, VIM, GPR153, TAFA5, DLX4, WBP4, MIR3926-1, C2CD5, DUSP14, RNF113A,
CATSPERD, CASP4, ZNF571, ZBTB44, POLR1F, PANK1, ANKRD42, CALCOCO2, PELP1, MMP28, BFAR, COPS4, ZNF148, UBE2I, FNTB, RAD9B, GEMIN2, COQ7, ATP6V0A1, POLR1G, KLHL12, CXCL2, DEFB1, CLIP1, FAM24B,
ADAM9, ANLN, TADA1, MBIP, SNAP25, EIF3K, ODAD4, LIN37, SF3B5, H2AC13, CRKL, GPX8, ACOT13, POLI, KCNH1, UTP25, PER1, JPX, EXD2, SUCLG1, APOLD1, ABLIM1, GBA1, DDX27, NLGN1,
PRR23C, NIF3L1, PNP, IRS2, MYO9A, HMG20A, YPEL5, LINC00410, CPEB3, TAF5, PNKD, VWC2L, HARS2, CD68, CWF19L1, PRR15, SPATS2, TSN, CTU1, INTS2, TSNAXIP1, SNORA21, P2RY8, RBBP8, AMPD2,
SACK1A, NDUFA12, R3HDML, DBP, ABCA15P, MPG, CREB3, CMTR2, ARAP3, SNORA6, CENPU, AXL, ISOC2, PCBP1-AS1, CPM, DHRS7, KNTC1, COL12A1, GOT1, TUBA1A, CNOT2, FAM149B1, DUSP10, AQP9, CTSC,
CAST, H2BC10, MTRR, SAA4, IRF2BP1, TPX2, MOSPD3, MBTPS1, MGST1, STK38L, FBXO11, HAS2-AS1, CCDC18, OGT, TTC32, FN1, NEK3, USP2, ZBTB11, DNAJC16, SLC7A6, HYAL3, PRECSIT, CARS1, MARCHF3,
DUSP6, NOP2, YARS1, SPNS3, MMP19, RBM34, KRTCAP2, PRELID2, KLHL7, HSD17B7, SARS2, TATDN3, KMT5A, PITRM1, CLPB, MYL6, RPS27L, GALNT10, H19, NPR1, COMMD2, G3BP1, SYT11, LARP7, LIPH,
SLC9B1, ZNF593, HOXB9, NPSR1-AS1, UGT2B7, SLC1A4, MIR100HG, HSDL2, NUDT4, HPSE, HNRNPUL1, P4HTM, NR4A3, ARMC10, WDR6, MRPL15, MRFAP1, PLPP6, ZNF847P, BDKRB1, ZFAND4, BTRC, OAZ1, TESK2, MORN4,
MINPP1, SOX4, DPM1, SLC60A2, PKNOX1, DDC, H4C5, MBD4, RPL9, DYNC2H1, RNASE2, DNAJC5B, GRB10, S100A6, NDUFA1, CXCR2P1, RNF24, C5AR1, UBXN2B, NFKBIA, DNM1L, PARD6A, PARD6B, ATG7, TYMP,
CWC25, SIK1, NDUFS7, TWIST2, EPRS1, HMGA2, HNRNPH3, BICC1, MYO10, CDC14B, EXT1, CAMK2D, RAN, RABEPK, KYNU, TMEM14B, SLC25A12, DDRGK1, VNN3P, ZNF181, RPL24, ALG3, CCND2, RDH11, FANCB,
HCAR3, DMAC2, ZNF394, HAX1, MIR4783, TGM7, SLFN5, EIF2S3, MIR1915, CCL20, IFNAR1, TFE3, LINC00273, RSBN1, TULP2, DNAI3, NUP42, PPIG, SFXN2, ECI1, CDS2, ECPAS, SPRY4, NOSIP, TXLNG,
NUDT7, NUSAP1, SYNJ2BP-COX16, TSEN15, HARS1, RGS2, MIR3648-1, NEMP1, SET, FOXJ3, DBI, H2AC15, DCAF11, DYNLRB1, SNORD68, SOCS2, PPIL4, RNMT, TXNDC12, DDIT3, MRPL38, KLF6, EFNB1, FAM76A, SPICE1,
PSMD8, CDKL4, WDPCP, MIB1, UBE2F-SCLY, TMEM168, LMO4, AIG1, FDXR, ARPP19, PSAT1, SNX15, FAM53C, VEGFD, FOSB, ZNF749, CRNDE, ZKSCAN5, GMCL1, ITGA5, TRNT1, APAF1, HSD17B11, FLRT3, ZNF646,
DKC1, LMNB1, FGG, MAFF, EFCAB10, H2AC17, SEM1, RBM10, IDS, KMT2E-AS1, ARMC3, RSPRY1, GULP1, PIERCE2, YBX3, APLF, ROCK2, TPRKB, FLNB, RBM47, PRDX4, PPFIBP1, TMEM126B, PATL1, TRAPPC5,
MIR4268, SUMF2, TIPRL, TAF1D, MALAT1, NRP1, MARCHF5, UNC50, PIP5KL1, SMARCA5, RPS3A, ABHD11, N4BP2L2, WASL, SP2, DAW1, RAB7A, PA2G4P4, BHLHE41, PIGG, WDR89, ZBTB5, KIF20B, MOSPD2, GFM1,
TSLP, RRBP1, IRF2BPL, RYR2, C3, DNAJC11, CSMD3, XRCC2, HEATR5B, RBBP5, NAF1, S100A12, SLFN12, ATP6V1D, TNFSF13B, PPP6C, ZNF726, ARRDC4, PSENEN, NDST3, ABCA11P, ZNF436, SHTN1, KHSRP, EMG1,
ABHD6, ZNF14, ULBP1, TMEM101, ASPH, DAGLB, DDA1, FBXW9, MTPAP, KPNA7, BUD23, MLH1, RARB, ESYT2, RAB5A, IFT140, OTUD5, CDCA5, CD55, PAM, ARL4D, POLR1H, TREM2, EXO1, ANKRD1,
NIPA1, SAT1, ZNF217, CD164, LINC00473, ANG, BLOC1S1, MAP4, NHP2, HHIPL2, NFIL3, KRTAP4-3, RND1, C1GALT1, LENG1, BBOX1, PMP22, RPL34, ZEB1-AS1, ZNF484, ARPC3, LINC00114, ZNF711, KLHL5, NUDT5,
MIR3175, HSPA4, ZNF479, PTPRG, HEBP1, MMP1, DTWD1, PTRH2, HLTF, MIR4741, TOR1AIP1, CD109, AMIGO2, CCDC6, HCFC1R1, SNX24, PCF11, KIF23, BTF3L4, CDC123, GLTPD2, TARBP2, ACOX2, LAIR1, RWDD1,
TP53, SNORD42B, PLCB1, GBP2, HOXC13, RPRD2, NUP107, NFKBIL1, TRMT1, DOLK, EBP, MTARC2, RNF185, CCNL1, CDC42SE1, NOL9, HSBP1, KLB, TRAPPC2B, PRR5-ARHGAP8, IARS1, CASP9, MCTS1, IRAK3, PQBP1,
SLC19A3, MIR4257, TNFRSF10A, SLTM, MORC4, HES4, SYF2, HK1, DLEU2, RB1CC1, PIGF, ZNF587, SNORD91A, SETD4, ABCC3, LCMT1, SCLT1, TP53I3, AFMID, FUT3, RSL24D1, GEM, RNU4ATAC, ELOVL5, PPP1R12B,
MIR4638, ANXA4, P4HA3, MIR1304, PTP4A1, PDLIM7, WDR41, DDX10, MRPL50, VTN, CDC5L, HDAC4, NSUN5, SNX27, HACD1, ANKMY2, PPP2R3C, CAP1, WDR64, FGB, OR56B1, ZMIZ1, S100PBP, RAD50, TMEM184C,
BPNT1, LTBR, TRPM7, SLC25A29, EGOT, AGR2, RSU1, TPP1, NQO1, SCOC, ADRM1, SNX17, CEBPZ, CCT3, HRH1, SETD7, WWTR1-AS1, FAM234B, NSL1, KATNIP, TDP2, AURKB, NUMB, TBX3, BBC3,
MIR3651, SNURF, EXOSC5, NSUN4, CDCA7, RIOK3, TRMT10A, LAPTM4A, PPP1R13L, YTHDC1, MIR3928, CENPH, CXCL1, CYB5A, DHRS4L1, MORF4L2, SLC25A28, PCK2, IPO4, PSMB5, ARHGAP24, CDC42EP4, TIMM13, YARS2, ZNF229,
CDC7, PDCD4, BAG3, CYCS, MMADHC, H2AC25, NUP58, PCGF6, SUPT7L, TMEM255A, MIR22HG, RNU12, CCDC78, H2AZ1, NUCLEOLIN, PYGO1, TTC14, TIMM44, SMC1A, MRPS31, NOL11, CHD7, SGK1, CNDP2, ATP6V1A,
TENT4B, TPD52L1, INTU, ATP5IF1, TOPORS, CCDC159, KLK10, SWT1, SULT2A1, JUN, OPA3, AMER1, LEP, HLCS, SMPDL3B, DGCR6, FBN2, OGDH, ABCC2, FLAD1, HMOX1, NFKBIB, BCL6, LENG8, DUSP16,
MTFR2, SERPINF1, ATP5MC1, NGRN, ZNF414, POLD3, FKBP15, LMBRD1, ZNF547, RABEP2, TM4SF1, CLCF1, MPV17, LYN, ETNK2, CALD1, MYC, RBM42, ESCO1, ZNF510, PRICKLE2, SLC9C1, DRC12, BACE2, S100A11,
RIPK2, LSM14A, ZNF362, SOX30, HMGB1, UQCRB, HMGN4, PPM1B, EID1, RRS1, CLIP4, ITGB3BP, TINAGL1, CCDC146, ZNF668, ALG13, PDE7B, IL20RB, MIR3190, SIRT1, AGK, PJA1, BUD31, UBQLN2, SAXO6,
TCTN3, SGMS1, TEKT1, CHIT1, AXDND1, MRPS24, DPY30, IPO7, NRAD1, ACOX1, NARS2, CD70, PLRG1, LGALS8-AS1, UBN2, ATIC, ETNK1, CHTOP, USP22, SNHG3, ZC3H7A, CCDC107, SNAPC5, FASTKD2, C1GALT1C1,
SEMA3C, FAM177A1, SPHAR, DOHH, NFKB1, KLHL24, MIR554, SREK1IP1, LCN2, KRR1, DDX18, MITD1, EHF, GORAB, SLC27A4, MDH1, INTS3, TEAD1, PON2, INCENP, PFN1, LUC7L2, MIR548Z, USPL1, SPTAN1,
CPS1-IT1, CARHSP1, ATG9A, RAB20, RAB3IP, NEDD8-MDP1, BARD1, QPCTL, TCN1, TMEM14A, NUCB1, SETD5, DLX1, ZBTB1, CEBPG, F7, ZNF839, NIT1, GBP3, ST3GAL1, RPL26, AIDA, AFG2B, CNOT12, QTRT2,
SUMO2, COPS7A, MFAP1, ADGRF4, TTC9C, PRDM1, E4F1, LINC00254, INKA2, WDR36, CD200R1L, BSDC1, DENND5A, ZMYND12, RPL13, SUGP2, MID1IP1, PUS10, TLL2, ZNF627, RAD21, SCG2, PDE8A, MAD2L1BP, ZNF384,
MIR4754, TMEM140, TCP1, PHF19, ZMPSTE24, CLGN, NR5A2, CAV1, TTI2, KLF5, NSRP1, RIN2, ANXA1, ARRDC3, COX20, MBD6, APH1B, CAB39, TMEM167A, ZFPL1, ST3GAL6, AKT3, CTR9, PPP4C, NAA16,
COQ10B, ODF2, AMACR, DNAJB9, NUDT21, IPMK, ZNF766, SOAT1, RMRP, KMT5C, LPO, LONRF3, MAP3K12, CISD1, ATF1, TMEM9, MEST, GPAT3, FASLG, MIR378E, ZNF155, DHRS3, PRRG4, SLC25A3, GGNBP2,
IFITM2, MSL2, FLACC1, MIR3178, CACNA1I, TMEM14C, RPL13AP5, HNRNPC, TTLL5, PROKR2, EIF5B, PRCP, SOX17, ZNF767P, SLC30A6, MRPL22, MIR4453HG, RPS13, PARP1, YJU2, DUSP1, CNOT4, H2AZ2, ZC3HAV1, PLOD2,
RPS11, MICU1, SLC39A14, JADE2, FBXO9, TSPAN33, SLC27A1, FAM234A, BDH2, UBE2E2, NIPA2, SF3A2, DNMBP-AS1, MAPKAP1, ENDOG, CREG1, HGD, SBSN, DESI1, SOCS4, HINT3, ZNF416, PSMD9, TRIM41, TREM1,
ZNF404, ZMAT1, VTRNA1-3, TMUB2, STMN2, CLK1, RPS29, STRIP1, RAB27B, RPIA, NTN4, ZNF598, TDRG1, PHLDB1, TXNDC9, ZEB1, GPC2, LRRC23, ABCA3, CITED2, RPS5, ELK1, PARK7, MIR301B, SGMS2,
FOXM1, NUFIP1, LYRM7, LACC1, ATF6, HTR7, SPEN, BDP1, RND3, SNRPF, ATP23, SPATA41, SCAND3, HDAC11, EIF1, CEP78, NICN1, JRKL, RHOA, ACTN1, WASHC5, ARIH2, TM4SF19, TIA1, NEMF,
PIP4P1, CDKN1A, HERPUD2, CBX4, RARRES1, GABARAPL1, MIR3610, PTGS2, BCL2A1, TMEM170A, ZNF670, EFHD1, IFT122, ABCF2, KIF18A, RHOQ, TIGD2, ACTR3, FANCI, STRADA, NIT2, ATG3, SLC7A11, LAMP2, TOMM5,
LINC00112, ZNF143, EIF4EBP1, DSG3, PLAUR, NPY4R, HOXA5, PLK3, MAP3K14, DGUOK, ZNF638, MIR4493, SYT12, TRIM37, RNF7, ERI1, CCDC191, RNF39, ALOX5AP, MIR3649, NSMCE3, ATP2B4, MIR181A2HG, MAGT1, ABCA7,
KIFBP, EIF5A2, LINC00467, DDX39A, UCHL5, ADD3, TECR, PLS3, CASC3, KCTD2, CCDC47, ZNF784, PSMB4, VBP1, COTL1, SPPL2A, EP300, OPA1, IL18RAP, CHST10, STAT1, TAC1, BST2, POLR2M, CDIPT,
ANGEL2, ATP5MC2, ASNS, UQCRFS1, CDKL3, CLDN12, ASB13, XYLB, PGAP2, RBM15B, EXOSC1, KCNK1, SPIN1, TMEM114, SAMD4B, RPS24, MRRF, DEFB125, HUWE1, UVRAG, CWC27, SMAD6, TXNDC11, MON1B, ATL3,
DDX11L2, FGFRL1, TSPYL1, CHRNA1, TRIM33, SERPINE1, EIF4B, ZBED3, SPR, POLR3E, ERLIN2, CEP85L, SAP30BP, SAMM50, SNORD114-24, CASP10, ALDH3A1, DACT3, COQ5, LIAS, HNRNPA1, DRC8, MED1, AFAP1L1, DDX5,
CHEK1, NSDHL, SNRPD2, CD274, PHB2, FKBPL, ACD, NAXD, GPC6, MTO1, RP9P, HSD17B7P2, MIF4GD, TRAM1, MAPK3, VPS29, NSMCE2, RNF217-AS1, PIK3R4, MIF, ZNF718, TPK1, SIRT2, SNORD16, TENT2,
RUVBL1, EDA2R, NBR2, ZNF225, H2BC21, INHBB, RHPN1, UCK2, MAEA, KDM6A, NUPR1, FADS1, COX8A, SRRM1, EEF1AKMT1, INF2, NRDC, MIS18BP1, CA12, SNX21, MPZL1, USP43, AADAT, PEF1, MORN5,
GPATCH11, ZNF461, RBM23, TSPAN31, PRPF38A, TEX9, IPO11, PCDHA7, NMT1, CXCL17, CEBPB, TRIM23, GUSBP11, PAF1, PREPL, LINC00293, INHBE, HECA, DOK1, PPP2CA, SQOR, NAMPT, CFLAR, COA5, NDUFS5,
CCNG2, OLMALINC, MIR4253, MCL1, PHTF2, STAU2, MAP3K13, PCBP1, RBPJ, DNAI1, IFT57, SNORD125, MIR1205, CEP162, KIAA0232, MRPL17, NCSTN, SMOC1, PAFAH2, RASSF9, RNF20, PTPN9, C1RL, CEP97, PTCD3,
PDCD5, DPH3, FAR2, EXOSC9, ARL3, NKAPP1, PRMT1, ALG10B, NAPA, ADAP1, CD38, DCTN2, LRP1B, UBR4, POGK, PCDHA5, ZNF423, COX15, HLA-E, DDI2, BAZ1B, IFT70B, RPL37, SCYL3, GTPBP10,
GADD45B, CBX8, MORC2, SEC16A, YAP1, GTF3C2, NSMCE1, UBE2B, SLC38A1, IL1RAP, DHX34, GPBP1L1, BICDL3P, TMEM222, TBCCD1, MFAP4, BRDT, RBM45, ZBTB25, DNAJC12, CHCHD1, PARN, CCNA2, TFDP3, VAMP1,
MIR4472-2, CLTC, MIR21, CCDC14, DNAJC30, SSH3, NIPAL4, H4C1, NCAPH2, UQCR10, CALCB, NF1, HBS1L, LINC01530, ZRANB3, GUCA1A, SNX1, TGFBR2, UNC79, TM2D2, ZFAND2B, TMBIM1, SLF2, TSEN54, GGCT,
ZNF549, CAMKMT, SLPI, ZNF230, SCAF1, AHCTF1, LYPLAL1, RPL32, PEX16, PLK4, GOLPH3L, CDK17, LRRK2, AP4M1, FBXO22, EBLN1, CSTA, NCEH1, PHF20, MTHFD2, H2AC20, USP47, RHBDD1, RNU11, KLF7,
CRAT, PIGB, PKM, TF, SYNCRIP, MIR138-2, RLIM, SERPINB1, ASAP1, ATG16L1, HGSNAT, HAVCR1, CCPG1, RNF149, HNRNPUL2, TET1, HDGF, TBC1D17, CCDC61, EPB41, NAT10, KCNJ16, OTUD6B, SNORD115-48, CLLU1,
METTL16, DDX19A, RNF114, INO80, SPIB, VPS37B, MRPS12, KAAG1, SREK1, IER2, TMEM69, XRN1, PHIP, ABHD10, CHMP2A, FOXA2, RUSC2, RIPK4, DRC3, H3C3, INTS4, RPL23A, CSDE1, UNKL, LIPC,
SPATS2L, STX4, FGF14, THOC3, KRTAP2-4, UPP1, MAP1LC3B, DRAM1, CHD2, H2BC5, NDUFA8, METTL2B, FGA, METTL14, KCNF1, PHF8, TMEM33, LINC00474, ZNF577, CDNF, FNBP4, JMJD6, EPC1, CHMP2B, MIR583,
REEP6, CALHM5, EXOC6B, RNF43, THRAP3, METTL23, ARNT, ARID4A, NFE2L2, DMTF1, TCF3, SERPINB9P1, ZNF205, RHEB, PDGFRA, SLC40A1, MDC1, POGZ, TNFAIP6, HCAR2, DCTN6, CDHR4, BST1, ANKRD2, PLAC1,
RAD51, PPP1R15B, STAT3, TUBB6, MIR1539, AGBL5, RPL23AP7, MIR4521, MIR4727, H2AC11, CAPN1, TFAP4, SEPTIN2, SGTA, PTRHD1, LINC00111, SASH1, HPGDS, RABL2A, NR3C1, SUPV3L1, KDM3A, STRAP, ABHD5, ZFP91,
SERINC3, CXCL5, G6PC3, STK40, RXRA, PALMD, SLC34A2, GLRX2, ORC1, ZFAND3, PLXNB1, LONP1, OGN, MEFV, AKR1B1, NUFIP2, MXD4, EBPL, MIR221, GPALPP1, RPN1, PCDHGB4, RNF13, PNPT1, COPS5,
LLPH, CEP68, IL6R, YWHAB, STXBP2, DCUN1D3, NFX1, ARHGAP11B, VKORC1L1, MNT, CRIPT, ACAP3, CSF2RA, FST, AASS, FAF1, LMTK3, ALG8, OSGIN2, MIR3148, USP36, SREBF2, ARMC5, POLE3, TNFRSF10B,
SDR39U1, TMX4, F2RL2, THOC6, HAS2, VAT1, KBTBD6, MC3R, JUNB, ZNF706, SYBU, PWWP2A, CFAP36, PRMT3, ARID5B, ABLIM2, MED30, SNORD95, NIPAL1, STOM, RCN1, POLQ, FAM186A, NARS1, GALNT11,
NAA50, TBCE, ZNF277, NADK2, FNTA, USP37, BCAT1, NR2F2, MIR130B, FLOT2, IKZF5, HMGXB3, MASTL, GOLGA5, MIR4757, FAS, MRPS30, ABCA17P, CEACAM18, PLEKHG2, TBL1X, CCNB1IP1, TMBIM4, AEBP1, GLIPR1,
CSNK1G3, NLK, RECQL5, AKTIP, PFDN2, NDEL1, RPL13A, PSMA6, PAICS, RAB30, RGS18, SKIC8, GYS1, FAM167A, CCNT2, TRIM11, TMEM216, PYCR1, LINC00921, KRT17, EEF1G, MYADM, NXF1, TP53RK, SERINC1,
PTENP1, CAHM, ISG20, TMX1, ISL2, ACP1, TFB1M, LMBR1L, NDUFAB1, NTRK1, ALG10, COX5A, PSMB3, ZCCHC8, UBE2F, GNB4, SLC22A11, ACOT9, SSX7, PRCC, TRPM6, UBLCP1, TK1, KCTD20, FMO4,
RHOT2, SPAG9, AKAP5, ITFG2, AP2A1, PPP6R1, DST, SEMA3A, TRIP4, UBAP1, LRIF1, LINC00313, ZMYND11, RARA, ATXN7L1, NOP58, CCDC97, KLHL15, SBF2, SLC39A10, CXADR, ZNF280A, DAD1, SF3A3, CD8A,
ELOVL6, TCTA, ARHGEF17, SENP7, IL1B, UBTF, ZNF302, MVK, LGALSL, HNMT, LOH12CR2, ANKRD9, CNPY2, ULK4, HIRIP3, RBMX, DDX42, KCNH4, ARSL, SNX12, ABCB7, IWS1, NOLC1, POC1A, SH3KBP1,
BLOC1S3, CHIC1, DCTPP1, NUDT4B, MINDY1, PBX1, BTG1, ARG2, PARS2, SLC25A21, NR1H2, XPOT, CCDC86, KLLN, OSGIN1, ETV6, SELENOT, FZD4, ATP9B, BLVRB, HTR7P1, PRORP, ANAPC13, XAGE5, OLAH,
PIGK, IGF1R, MED13L, RAB39B, CREBL2, KPNA6, SIX5, XRCC6, C2CD3, SREBF1, CP, MSL1, ZNF221, NKIRAS2, SPOP, CCM2, ZNF566, SIAH2, FOXF2, FSTL5, MRPL18, EPAS1, BRCA1, DNAJC7, PBLD,
SLC17A5, PRPS1, ENPP3, SNORA41, PGK1, ZNF641, KIF27, CCDC144CP, HDAC5, RNFT2, PGM1, DDX20, LINC01433, PIWIL2, MIR3191, PYCR2, DENND1B, ZBTB43, RC3H2, ESYT1, RCC1, TSPYL4, WBP2NL, SSBP2, UBE2D4,
TRIM56, EIF2S2, FSTL1, ASCC3, ITGA1, ZMAT2, TPT1, MIRLET7BHG, CCNQ, CFD, ENOSF1, TM4SF20, PUS7L, OIP5, SNORA84, SP100, SSBP1, EAF2, ZNF324B, DYNC2LI1, RILPL2, RPS27, ULK2, WASF2, ADGRE1,
DPYSL2, RCE1, MTUS1, RANGRF, RPA3, APOH, DDX41, SYNJ2BP, UBB, EEF1A1, SDHAF3, COLGALT2, GIN1, DNASE1L3, NUP35, XRN2, PLEKHH3, MIR3654, SLC45A4, ATP5MC3, KNL1, CCDC122, SP140L, FKBP14, TRUB1,
MRPL3, KDM5C, ID1, RRAGB, TIMM22, APOOL, KIRREL3-AS3, MTTP, GFOD2, SGPP2, ZCCHC3, RP2, OCEL1, PPIF, MIR320B2, FAM3C, GBE1, FBXL18, MIR545, KAT8, NUDCD2, ETFDH, TRMT1L, PRRG2, ACOT12,
CARD9, UBA52, ATG2A, GARS1, NDRG1, SRP72, FBXO15, GHITM, PER2, RBM22, PDSS1, GMPR2, DENND4A, THUMPD1, PRC1, SMG8, OSTCP1, RABGEF1, IL18, RAD23A, SNORD43, NQO2, RASSF8, HDLBP, ERCC5,
ANKRD13D, B4GALT5, SYNGR1, H2BC13, MBNL2, PSME3IP1, SLC6A15, CAMK2G, CETN2, ATXN1L, CDA, PCGF1, PPIL6, MBOAT7, POLR1A, TUBA1C, SLC25A43, SNORD48, SEL1L, CBS, PPAT, SRSF3, TTC21B, ALKBH2, ECSIT,
APRT, SRI, WASHC3, ID3, AATF, NEAT1, MIR1908, HIPK3, FCF1, TUT4, PLEKHB2, MAP3K7, TSG101, NCBP1, CEP70, OOEP, MDM4, DNAJC25, CAPS2, MKKS, MDP1, SMARCAL1, DUSP23, FBXO31, SNORD70,
NOCT, TMEM154, ANKRD22, PLEKHF2, PSMB1, MIR4756, UTP6, CLCN4, TSPAN16, OPLAH, MARS1, SLC9A1, CRELD1, PHF21A, ALCAM, RRN3, PTS, PARP2, SLC35A5, HNRNPUL2-BSCL2, CCT5, KRTAP1-5, SLC3A2, MIR4282, SLC35D1,
CERS5, ANXA13, DIRAS3, COX18, ATF7IP, ZFP36L2, ZDHHC4, LARS2, SECISBP2, TNFRSF1A, ADAM28, MCM7, NUAK2, MAGOH, ZNF595, ALDH2, SESN2, PON3, PCNA, PRPF8, ARID3A, SWI5, MIR3193, MIR4276, EXD1,
XRCC4, ATP5MK, TTC1, TMSB4X, ZDHHC16, SNORA80A, KBTBD7, DUS3L, CES1, FBXO48, CCDC9, PMPCB, ADCY10, TRIB1, SNRPE, RFX2, DOCK4, CPA4, EIF4A1, PELO, PRKRIP1, EREG, WDR81, PGC, CIAO2A,
INTS5, ZNF222, RBM4, TMED5, PNN, PRKN, MATCAP1, MOCS3, MIR760, SEC11A, BORCS5, TSPYL2, GOLT1A, ING4, AGER, SRPX2, SLC30A9, ZSWIM7, NFIA, RTN3, PNMA2, RABIF, SNORA50C, MATCAP2, SFT2D2,
ADAR, TAFAZZIN, DDX52, HNRNPF, FTL, RIBC1, H2BC15, RPLP2, EIF3D, PGM2L1, RNPS1, OBI1, OSMR, RPL19, ZNF180, FDPS, EIF3H, WDR76, C1S, ABCG1, JDP2, C1R, STEAP4, CENPL, ZBTB10,
CD2BP2, DNAJB11, STK38, H2BC11, MIR4700, LDLRAD3, URAD, AKAP7, PDIA4, AP2B1, ETFB, EIF4A3, GPAM, MAK16, PDCD7, GPX4, CUEDC1, RPGR, PPME1, ASB9, CWC22, PLA2G4C, AP1M1, MRC2, LZTFL1,
DXO, URGCP, UBFD1, LRRC4C, ERVMER34-1, VPS4B, EML4, RSRC2, DHRS1, HOOK2, CCDC90B, MIR4706, FASTKD3, AARS1, ABCD3, SLC38A2, NAB1, MIR3936, XRCC5, MRPS17, SERTAD3, GPATCH3, TOP1, RAB33B, IER3IP1,
WDR59, ZNF674, RAB1A, RBM43, TNRC18, TRMT44, SIRT4, ATP6V0D2, MRPL30, CBLN2, DARS2, S100P, TM2D1, MED29, OPN3, RBM39, R3HDM1, HAUS6, NCOA7, RNASE4, PFAS, TCF12, CDC6, CILK1, DCUN1D5,
PHC3, PUSL1, CACYBP, OGFOD2, DNAJC25-GNG10, FBXO3, UGT2B15, AREL1, MRPL44, PNKP, LINC00469, LINC00479, ATP5PD, KIF18B, RNU6ATAC, MREG, RANBP10, ARHGAP22, GSTP1, ANKZF1, CYP24A1, PKIG, FEM1C, NOP10, GSK3A,
MIR1322, IQCB1, LYSMD1, PICALM, XBP1, RACK1, AKR1C1, CCT4, DTX4, LETM2, CCNK, CHSY1, S100A13, RPS6KB2, MIR1281, NEDD8, CIMAP1C, WHAMM, SLC36A4, ESRRA, AQR, CCDC28A, PITX1, AKNA, DDX6,
RPL23, PRUNE1, PRLR, WASF1, ACTA2, TARS1, SUMO1, CIPC, NAB2, DLGAP1-AS1, HNRNPH1, TFAM, C4BPA, GAS5, KMT2E, CYP51A1, KATNB1, ENO1, FEM1B, BROX, ABCG4, COASY, ADAMTS15, VTRNA1-2, PALS1,
TMEM147, ACTL7A, CDC40, SNAI2, SEPHS1, MIR137, FOSL1, SCNM1, ATP5PO, ETF1, NECAP1, PRMT5, PDAP1, TPD52L2, ARMC6, CEP57, HEATR1, LIG4, GTPBP2, TRIM38, ZBTB7A, DHRS12, SEC23A, SNX3, FANCL,
NOM1, OXNAD1, SFR1, ILF3, ECH1, CUL2, PNPLA2, TTC19, TDRD10, MIR3926-2, RSL1D1, MRPL45, ABHD17B, AKT1S1, B3GAT3, EPS8, DEGS1, PPP3CA, H2BC26, RBMS3, FAM111A, FBXO16, TARM1, ZNF391, COQ2,
UBE2J1, U2AF1L4, LIG3, PJVK, CREBZF, CDK5RAP3, GM2A, VAX2, MAP3K8, PROCA1, PSMC5, ZC3H4, EIF2B4, GLS2, ALOXE3, MIR22, TRMT10B, NUP188, CDCP2, ZNF669, CCDC121, SLC4A1AP, MEPE, FBL, ENGASE,
CD96, AWAT2, SHE, BSN, EEF2K, SPATA4, FAM185A, ATXN7L2, SKA1, EIF3E, TEX12, SMARCD2, ABT1, H2AC12, RPL22L1, FBXL13, H2BC17, DLEU1, GRWD1, DNAJC19, SNORD104, GCH1, SEPHS2, LLGL2, TOM1L2,
ATXN1, ZBTB21, UBE2L6, HPS5, RGL1, PTPN11, SDHAF1, EXOC3L4, FOSL2, ECE2, HNRNPD, SLC35F3, METTL15, CXCL8, H3C12, LDLR, PTEN, PRDX5, SNAPC3, COX16, MIR592, GALNT13, C5, MIR4470, CSPP1,
SNHG15, DDX59, VPS45, TPRA1, KANK4, ARMC12, TMPO, ZMYM4, HSPA13, TRAPPC6A, GRPEL1, TMEM41B, EPB41L2, MRPL55, TIMM17B, KBTBD3, FFAR4, TMEM205, NIFK, PCBP2, WBP2, FKBP9, ZNF460, COPZ1, APTX,
CNIH4, MRPS21, NFU1, GPR180, DYNLT3, PI4K2A, CEP20, SLC35A1, SNORD81, MIR30A, AP3B2, SNRPG, HOXD11, DYRK1B, HIF1AN, OIP5-AS1, PRNP, EFR3A, TRIP10, RFX5, EPM2AIP1, RRAS, ACLY, CEP95, CYB5D2,
GRHL2, PEX26, SOS2, CAMP, ZNF805, SERPINB8, RPL31, ELP3, SLC25A33, UFM1, LARS1, EIF2AK3, KPNB1, MED20, GLDC, BFSP1, CH25H, IMPDH2, FYN, NKAP, CHCHD5, AGO3, HIVEP2, ZNF586, ZNF137P,
NISCH, UQCRQ, DCAKD, ENO1-AS1, TBL3, CENPO, STT3B, MIR4674, PEX13, PSMA3-AS1, ADAM10, LYRM1, SELENBP1, PABPN1, YIF1B, GNAI3, SPNS1, EFNA1, SLC23A1, PDP2, PSMD4, GTF3C1, ZFP91-CNTF, ALPK1, CHMP4A,
ANK2, RBPMS, RNF41, CMAHP, IRF2, RIC1, WDR74, DPP9, H4C4, PDGFD, SRSF7, LGR5, BBX, USP3, PRKAB1, SLC33A1, CKS1B, AKR1B10, POT1, PPARD, PSMB8, CSTF1, CHMP3, GREB1, ZNF254,
UPP2, TBC1D13, DSE, TSFM, NEK7, H2AC21, MIR639, RPL6, SPRY1, LYPLA1, TLE3, PMM1, ADH6, CTCF, RPS20, SS18L2, CALM2, LINC00239, NADK, RPS19, PHPT1, MAP3K5, MDM2, GTF2H1, PHGDH,
PRR13, RNF44, PGBD4, TLR6, TUSC2, MMAB, STAT6, SETD3, PAQR7, MRPL45P2, ZNF548, CHAF1A, CHAC1, POLR2E, IST1, AKR1B15, H2AC16, SYNPO2, TLN1, BEST1, SLC7A1, TMEM126A, PDS5A, LINC00471, DMKN,
SNORD18A, CCDC82, IFT81, PCSK4, NDUFB6, LTN1, MGST3, MON1A, CRTC3, ATP6V1G2, IL31RA, MRPL54, MEG3, PRG4, COX7A2, SMARCAD1, ECD, MT1F, ENTPD4, BLTP3A, PRAF2, PNISR, THAP5, E2F2, RPS19BP1,
HNRNPA3, DHPS, PILRB, PPP1CC, F2, NBR1, AASDHPPT, KIAA0319, RBP4, JAGN1, C1RL-AS1, AFF1, BOD1L1, ZC3H12C, LINC00184, ALS2, SPOCK2, IDH1, CPSF6, STMND1, MRPS15, GRIPAP1, SEC22B, TIPE2, SNW1,
TAGLN2, SEC62, WDR7, ZNF431, UBC, MAP2K7, ACYP2, DNAJB12, RBM7, AURKA, RSBN1L, MIRLET7I, MIR345, RPRD1A, TMED2, MRPS14, TFPI2, ADGRG3, TGFB2, KRIT1, FAM50B, SNORA17A, CDC37L1, ZNHIT2, GPRC5A,
ZNF45, PTX3, H4C8, IRAK4, POLDIP3, ACADSB, ENC1, PAK4, MAEL, CTSS, STK11IP, SNORD51, DDX60L, SLC2A4RG, RPL27, PKIB, MIR4804, OGFOD1, DDIT4, FGL1, ZBTB8A, PSMD5, ZNF670-ZNF695, OR2S2, PRXL2A,
SNHG5, HERPUD1, CLIC4, TMCO6, CFAP144P1, SGO2

Experiment (factor, cell type, genome): CEBPB A549 HG19
